# dynein complex binding

Organism: Xenopus tropicalis
Source: Gene Ontology annotations
Aspect: molecular function
Evidence codes: IBA biological aspect of ancestor; IEA electronic annotation; ISS sequence or structural similarity

Binding to a dynein complex, a protein complex that contains two or three dynein heavy chains and several light chains, and has microtubule motor activity.

Genes annotated directly (6):
- dctn6 (dynactin subunit 6): enables, IBA
- dnaaf1 (dynein axonemal assembly factor 1): enables, IBA
- dnaaf8 (dynein axonemal assembly factor 8): enables, IEA
- fmr1 (fragile X messenger ribonucleoprotein 1): enables, ISS
- kash5 (KASH domain containing 5): enables, IBA
- pafah1b1 (platelet activating factor acetylhydrolase 1b regulatory subunit 1): enables, IEA

Genes annotated directly: enables, IEA; IBA (4):
- bicd1 (BICD cargo adaptor 1)
- bicd2 (bicaudal D homolog 2)
- bicd2l (BICD cargo adaptor 2 like)
- cenpf (centromere protein F)

Identifier: GO:0070840
Parent terms: is a protein-containing complex binding
